# SP2 (Sp2 transcription factor) (part 4 of 6)

Organism: Homo sapiens
Source: GTRD 20.06
Method: at least one ChIP-seq meta-cluster of the factor in the promoter, -1000 to +100 bp from the transcription start site

Bound genes, continued:
INO80B-WBP1, INO80C, INO80D, INO80E, INPP1, INPP4A, INPP5A, INPP5B, INPP5E, INPP5F, INPP5J, INPP5K, INPPL1, INSIG1, INSIG1-DT, INSIG2, INSM1, INSM2, INSR, INSYN1, INSYN2A, INTS1, INTS10, INTS11, INTS12,
INTS13, INTS14, INTS15, INTS2, INTS3, INTS4, INTS5, INTS6, INTS6-AS1, INTS6L, INTS6L-AS1, INTS7, INTS8, INTS9, INTU, INVS, IP6K1, IP6K2, IP6K3, IPMK, IPO11, IPO13, IPO4, IPO5, IPO7,
IPO8, IPO9, IPO9-AS1, IPPK, IQANK1, IQCB1, IQCC, IQCE, IQCH, IQCH-AS1, IQCK, IQCN, IQGAP1, IQGAP2, IQGAP3, IQSEC1, IQSEC2, IQUB, IRAG1-AS1, IRAK1, IRAK1BP1, IRAK4, IREB2, IRF1, IRF2,
IRF2-DT, IRF2BP1, IRF2BP2, IRF2BPL, IRF3, IRF4, IRF5, IRF6, IRF7, IRF8, IRF9, IRGQ, IRS1, IRS2, IRS4, IRX3, IRX4, IRX5, IRX6, ISCA1, ISCA2, ISCU, ISG15, ISG20, ISG20L2,
ISL1, ISL1-DT, ISL2, ISLR2, ISM2, ISOC1, ISOC2, IST1, ISY1, ISY1-RAB43, ISYNA1, ITCH, ITFG1, ITFG2, ITFG2-AS1, ITGA1, ITGA2, ITGA2-AS1, ITGA2B, ITGA3, ITGA4, ITGA5, ITGA6, ITGA7, ITGA8,
ITGA9-AS1, ITGAE, ITGAV, ITGB1, ITGB1-DT, ITGB1BP1, ITGB2, ITGB3, ITGB3BP, ITGB4, ITGB5, ITGB8, ITGB8-AS1, ITIH4, ITIH5, ITK, ITM2B, ITM2C, ITPA, ITPK1, ITPKA, ITPKC, ITPR1, ITPR1-DT, ITPR2,
ITPR3, ITPRID2, ITPRIP, ITPRIPL2, ITSN1, ITSN2, IVD, IVNS1ABP, IWS1, IZUMO1, IZUMO4, JADE1, JADE2, JADE3, JAG1, JAG2, JAGN1, JAK1, JAK2, JAK3, JAKMIP1, JAKMIP1-DT, JAKMIP2, JAM3, JARID2,
JARID2-AS1, JAZF1, JCAD, JDP2, JHY, JKAMP, JMJD1C, JMJD1C-AS1, JMJD4, JMJD6, JMJD7, JMJD7-PLA2G4B, JMJD8, JOSD1, JOSD2, JPH1, JPH2, JPH3, JPH4, JPT1, JPT2, JPX, JRK, JRKL, JSRP1,
JTB, JTB-DT, JUN, JUNB, JUND, JUP, KALRN, KANK1, KANK2, KANK3, KANK4, KANSL1, KANSL1-AS1, KANSL1L, KANSL2, KANSL3, KANTR, KARS1, KAT2B, KAT5, KAT6A, KAT6B, KAT7, KAT8, KATNA1,
KATNAL1, KATNAL2, KATNB1, KATNBL1, KATNIP, KAZALD1, KAZALD1-DT, KAZN, KBTBD11, KBTBD11-AS1, KBTBD11-OT1, KBTBD2, KBTBD3, KBTBD4, KBTBD6, KBTBD6-DT, KBTBD7, KBTBD8, KCMF1, KCNA1, KCNA3, KCNA6, KCNA6-AS1, KCNAB2, KCNB1,
KCNB2, KCNC1, KCNC3, KCNC4, KCNC4-DT, KCND1, KCND3, KCNG1, KCNG3, KCNH1, KCNH2, KCNH3, KCNH4, KCNH6, KCNH8, KCNIP1, KCNIP2, KCNIP2-AS1, KCNIP3, KCNJ10, KCNJ11, KCNJ12, KCNJ14, KCNJ2, KCNJ2-AS1,
KCNJ5, KCNJ5-AS1, KCNJ6, KCNJ8, KCNK1, KCNK10, KCNK12, KCNK13, KCNK15, KCNK17, KCNK4, KCNK4-CATSPERZ, KCNK5, KCNK6, KCNK9, KCNMB4, KCNN1, KCNN2, KCNN3, KCNQ1, KCNQ1OT1, KCNQ2, KCNQ3, KCNQ4, KCNS2,
KCNS3, KCNT2, KCNV1, KCP, KCTD1, KCTD10, KCTD11, KCTD12, KCTD13, KCTD15, KCTD16, KCTD17, KCTD18, KCTD19, KCTD2, KCTD20, KCTD21, KCTD21-AS1, KCTD3, KCTD5, KCTD6, KCTD7, KCTD8, KCTD9, KDELR1,
KDELR2, KDELR3, KDM1A, KDM1B, KDM2A, KDM2B, KDM3A, KDM3B, KDM4A, KDM4B, KDM4C, KDM4D, KDM5A, KDM5B, KDM5C, KDM6A, KDM6B, KDM7A, KDM7A-DT, KDM8, KDR, KDSR, KDSR-DT, KEAP1, KGD4,
KHDC1, KHDC1-AS1, KHDC4, KHDRBS1, KHDRBS2, KHDRBS3, KHK, KHNYN, KHSRP, KIAA0040, KIAA0232, KIAA0319, KIAA0319L, KIAA0513, KIAA0586, KIAA0753, KIAA0825, KIAA0930, KIAA1143, KIAA1191, KIAA1328, KIAA1549, KIAA1586, KIAA1671, KIAA1958,
KIAA2013, KICS2, KIDINS220, KIF11, KIF12, KIF13A, KIF13B, KIF14, KIF15, KIF16B, KIF17, KIF18A, KIF18B, KIF1A, KIF1B, KIF1C, KIF20A, KIF20B, KIF21A, KIF21B, KIF22, KIF23, KIF23-AS1, KIF26A, KIF26B,
KIF27, KIF2A, KIF2C, KIF3A, KIF3B, KIF3C, KIF4A, KIF5A, KIF5B, KIF5C, KIF6, KIF7, KIF9, KIFAP3, KIFBP, KIFC1, KIFC2, KIFC3, KIN, KIRREL1, KIRREL2, KISS1R, KIT, KITLG, KIZ,
KLC1, KLC2, KLC3, KLC4, KLF10, KLF11, KLF13, KLF14, KLF15, KLF16, KLF2, KLF2-DT, KLF3, KLF4, KLF5, KLF6, KLF7, KLHDC1, KLHDC10, KLHDC2, KLHDC3, KLHDC4, KLHDC8A, KLHDC8B, KLHDC9,
KLHL11, KLHL12, KLHL14, KLHL17, KLHL18, KLHL2, KLHL20, KLHL21, KLHL22, KLHL24, KLHL25, KLHL26, KLHL27, KLHL28, KLHL29, KLHL32, KLHL36, KLHL42, KLHL5, KLHL6, KLHL7, KLHL8, KLHL9, KLK1, KLK10,
KLK13, KLK4, KLK8, KLKP1, KLLN, KLRG1, KLRG2, KMT2A, KMT2B, KMT2C, KMT2D, KMT2E, KMT5A, KMT5B, KMT5C, KNDC1, KNL1, KNOP1, KNSTRN, KNTC1, KPNA2, KPNA3, KPNA4, KPNA5, KPNB1,
KPNB1-DT, KPTN, KRABD2, KRABD3, KRABD4, KRABD5, KRAS, KRCC1, KREMEN1, KREMEN2, KRI1, KRIT1, KRR1, KRT10, KRT10-AS1, KRT15, KRT17, KRT18, KRT19, KRT8, KRT8P12, KRTAP19-3, KRTAP5-AS1, KRTCAP2, KSR1,
KSR2, KTI12, KTN1, KTN1-AS1, KXD1, KYAT1, KYAT3, L1CAM, L2HGDH, L3HYPDH, L3MBTL1, L3MBTL2, LACC1, LACTB, LACTB2, LACTB2-AS1, LAGE3, LAMA3, LAMA4, LAMB1, LAMB2, LAMB3, LAMC1, LAMC3, LAMP1,
LAMP2, LAMP3, LAMTOR1, LAMTOR2, LAMTOR3, LAMTOR4, LAMTOR5, LAMTOR5-AS1, LANCL1, LANCL2, LANCL3, LAP3, LAPTM4A, LARGE1, LARGE1-AS1, LARGE2, LARP1, LARP1B, LARP4, LARP4B, LARP4B-DT, LARP6, LARP7, LARS1, LARS2,
LAS1L, LASP1, LATS1, LAYN, LBH, LBHD1, LBR, LBX1, LBX1-AS1, LBX2, LBX2-AS1, LCA5, LCA5L, LCDR, LCIIAR, LCK, LCLAT1, LCMT1, LCMT1-AS1, LCMT2, LCN12, LCN15, LCN2, LCOR, LCORL,
LCP1, LDAF1, LDAH, LDB1, LDHA, LDHB, LDHC, LDHD, LDLR, LDLRAD1, LDLRAD3, LDLRAD4, LDLRAP1, LEF1, LEF1-AS1, LEKR1, LEMD1, LEMD2, LEMD3, LENEP, LENG1, LENG8, LENG8-AS1, LENG9, LEO1,
LEPR, LEPROT, LEPROTL1, LETM1, LETM2, LETMD1, LETR1, LFNG, LGALS1, LGALS3, LGALS3BP, LGALS4, LGALSL, LGI1, LGI2, LGI3, LGI4, LGMN, LGR4, LGR6, LHB, LHFPL2, LHFPL3, LHFPL5, LHFPL6,
LHPP, LHX1, LHX1-DT, LHX2, LHX4, LHX6, LHX9, LIAS, LIAT1, LIF-AS1, LIF-AS2, LIG1, LIG3, LIG4, LIMA1, LIMCH1, LIMD1, LIMD2, LIME1, LIMK1, LIMK2, LIMS1, LIMS2, LIN28B, LIN28B-AS1,
LIN37, LIN52, LIN54, LIN7B, LIN7C, LIN9, LINC-PINT, LINC00051, LINC00173, LINC00240, LINC00324, LINC00327, LINC00339, LINC00355, LINC00466, LINC00467, LINC00471, LINC00472, LINC00473, LINC00602, LINC00612, LINC00629, LINC00632, LINC00642, LINC00652,
LINC00662, LINC00665, LINC00667, LINC00680, LINC00839, LINC00857, LINC00863, LINC00869, LINC00881, LINC00886, LINC00896, LINC00910, LINC00921, LINC00933, LINC00941, LINC00957, LINC00958, LINC01003, LINC01011, LINC01012, LINC01089, LINC01115, LINC01116, LINC01117, LINC01124,
LINC01126, LINC01128, LINC01132, LINC01134, LINC01144, LINC01145, LINC01152, LINC01233, LINC01271, LINC01273, LINC01275, LINC01278, LINC01298, LINC01300, LINC01305, LINC01315, LINC01353, LINC01359, LINC01366, LINC01404, LINC01409, LINC01431, LINC01446, LINC01451, LINC01460,
LINC01465, LINC01482, LINC01494, LINC01504, LINC01508, LINC01511, LINC01535, LINC01547, LINC01558, LINC01567, LINC01569, LINC01572, LINC01585, LINC01600, LINC01605, LINC01607, LINC01635, LINC01664, LINC01686, LINC01694, LINC01703, LINC01730, LINC01750, LINC01756, LINC01770,
LINC01775, LINC01778, LINC01779, LINC01780, LINC01806, LINC01816, LINC01823, LINC01833, LINC01844, LINC01852, LINC01864, LINC01962, LINC01970, LINC01972, LINC01978, LINC01990, LINC02003, LINC02018, LINC02026, LINC02028, LINC02043, LINC02076, LINC02078, LINC02090, LINC02098,
LINC02166, LINC02175, LINC02181, LINC02202, LINC02210, LINC02210-CRHR1, LINC02226, LINC02249, LINC02288, LINC02321, LINC02328, LINC02352, LINC02356, LINC02361, LINC02381, LINC02387, LINC02453, LINC02454, LINC02470, LINC02482, LINC02506, LINC02569, LINC02572, LINC02579, LINC02583,
LINC02593, LINC02609, LINC02614, LINC02643, LINC02693, LINC02709, LINC02722, LINC02724, LINC02739, LINC02749, LINC02762, LINC02777, LINC02846, LINC02848, LINC02851, LINC02891, LINC02893, LINC02901, LINC02980, LINC02981, LINC02983, LINC02985, LINC02987, LINC03009, LINC03011,
LINC03014, LINC03015, LINC03021, LINC03040, LINC03057, LINC03065, LINC03100, LINC03102, LINC03126, LINC03143, LINC03146, LINC03234, LINGO1, LINS1, LIPA, LIPG, LIPH, LIPT1, LIPT2, LIPT2-AS1, LITAF, LITATS1, LIX1L, LIX1L-AS1, LKAAEAR1,
LLGL1, LLGL2, LLPH, LLPH-DT, LMAN1, LMAN1L, LMAN2, LMAN2L, LMBR1, LMBR1L, LMBRD1, LMBRD2, LMCD1, LMF1, LMF2, LMLN, LMNA, LMNB1, LMNB1-DT, LMNB2, LMNTD1, LMNTD2, LMO4, LMO7, LMO7-AS1,
LMOD1, LMTK2, LMTK3, LMX1B, LMX1B-DT, LNC-LBCS, LNCEGFL7OS, LNCMB1, LNCOC1, LNP1, LNPEP, LNPK, LNX1, LNX2, LOC100128093, LOC100130612, LOC100287808, LOC100288637, LOC100289230, LOC100419318, LOC100419928, LOC100422399, LOC100505942, LOC100506235, LOC100507053,
LOC100507250, LOC100507384, LOC100652758, LOC100996437, LOC100996660, LOC101926907, LOC101926948, LOC101927018, LOC101927253, LOC101927344, LOC101927377, LOC101927572, LOC101927609, LOC101927687, LOC101927702, LOC101927993, LOC101928053, LOC101928093, LOC101928107, LOC101928450, LOC101928782, LOC101928796, LOC101928965, LOC101929073, LOC101929269,
LOC101929270, LOC101929408, LOC101929536, LOC101929566, LOC101929609, LOC101929657, LOC101929718, LOC102723305, LOC102723324, LOC102724023, LOC102724135, LOC102724159, LOC102724594, LOC105274304, LOC105369167, LOC105369728, LOC105369885, LOC105370024, LOC105370047, LOC105370103, LOC105370532, LOC105370921, LOC105370941, LOC105371062, LOC105371083,
LOC105371240, LOC105371430, LOC105371899, LOC105372165, LOC105372253, LOC105372295, LOC105372430, LOC105372480, LOC105372705, LOC105372710, LOC105372725, LOC105372988, LOC105373496, LOC105373888, LOC105373974, LOC105374796, LOC105376060, LOC105376805, LOC105376892, LOC105377134, LOC107984643, LOC107984948, LOC107985020, LOC107985532, LOC107986277,
LOC112268270, LOC122526780, LOC124900192, LOC124900193, LOC124900217, LOC124900275, LOC124900339, LOC124900372, LOC124900430, LOC124901355, LOC124901405, LOC124901449, LOC124901582, LOC124902108, LOC124902280, LOC124902453, LOC124902629, LOC124902709, LOC124902769, LOC124903031, LOC124903398, LOC124903629, LOC124903670, LOC124903750, LOC124903852,
LOC124903931, LOC124904039, LOC124904048, LOC124904154, LOC124904411, LOC124904522, LOC124904535, LOC124904544, LOC124904613, LOC124904642, LOC124904695, LOC124904710, LOC124904795, LOC124904890, LOC124904917, LOC124905119, LOC124905134, LOC124905176, LOC124905716, LOC124906712, LOC124906892, LOC124907725, LOC124907890, LOC124908064, LOC127814295,
LOC388282, LOC389199, LOC389602, LOC400622, LOC645967, LOC646012, LOC646548, LOC730098, LOC791091, LOH12CR2, LONP1, LONP2, LONRF1, LONRF3, LOX, LOXL1, LOXL1-AS1, LOXL2, LOXL2-AS1, LOXL3, LPAR1, LPAR2, LPAR3, LPAR5, LPCAT1,
LPCAT2, LPCAT3, LPCAT4, LPGAT1, LPGAT1-AS1, LPIN1, LPIN2, LPIN3, LPL, LPP, LPP-AS2, LPXN, LRAT, LRATD1, LRATD2, LRBA, LRCH1, LRCH2, LRCH3, LRCH4, LRFN1, LRFN2, LRFN3, LRFN4, LRIF1,
LRIG1, LRIG2, LRIG2-DT, LRIG3, LRIG3-DT, LRP1, LRP10, LRP11, LRP12, LRP2, LRP2BP, LRP3, LRP4, LRP4-AS1, LRP5L, LRP6, LRP8, LRPPRC, LRRC1, LRRC10B, LRRC14, LRRC17, LRRC2, LRRC20, LRRC23,
LRRC24, LRRC27, LRRC28, LRRC3, LRRC3-DT, LRRC34, LRRC36, LRRC37A11P, LRRC37A17P, LRRC37A3, LRRC37A5P, LRRC37B, LRRC4, LRRC41, LRRC42, LRRC45, LRRC46, LRRC47, LRRC49, LRRC4B, LRRC51, LRRC57, LRRC58, LRRC59, LRRC61,
LRRC63, LRRC71, LRRC74B, LRRC75A, LRRC75B, LRRC8A, LRRC8B, LRRC8C, LRRC8C-DT, LRRC8D, LRRC8E, LRRC9, LRRCC1, LRRFIP1, LRRFIP2, LRRIQ1, LRRIQ3, LRRK2, LRRN1, LRRN3, LRRN4, LRSAM1, LRWD1, LSG1, LSM1,
LSM10, LSM11, LSM12, LSM14B, LSM2, LSM3, LSM4, LSM5, LSM6, LSM7, LSM8, LSR, LSS, LTA4H, LTAP1, LTBP2, LTBP3, LTBP4, LTBR, LTC4S, LTK, LTN1, LTO1, LTV1, LUC7L,
LUC7L2, LUC7L3, LURAP1, LURAP1L-AS1, LUZP1, LXN, LY6E, LY6K, LY6S-AS1, LYAR, LYN, LYNX1, LYPD1, LYPD3, LYPD4, LYPD5, LYPD6, LYPD6B, LYPLA1, LYPLA2, LYPLAL1, LYPLAL1-DT, LYRM1, LYRM2, LYRM4,
LYRM7, LYRM9, LYSET, LYSMD1, LYSMD2, LYSMD3, LYSMD4, LYST, LZIC, LZTFL1, LZTS1, LZTS2, LZTS3, M6PR, MACC1-AS1, MACC1-OT1, MACF1, MACIR, MACO1, MACROD1, MACROD2, MACROH2A1, MACROH2A2, MAD1L1, MAD2L1,
MAD2L1BP, MAD2L2, MADCAM1, MADD, MAEA, MAF1, MAFA, MAFB, MAFF, MAFG, MAFK, MAFTRR, MAGED1, MAGED2, MAGEF1, MAGEH1, MAGI1, MAGI2, MAGI2-AS3, MAGI3, MAGIX, MAGOH, MAGOH-DT, MAGOHB, MAGT1,
MAHAC, MAIP1, MAK, MAK16, MALAT1, MALSU1, MALT1, MALT1-AS1, MAML1, MAML3, MAMSTR, MAN1A1, MAN1A2, MAN1B1, MAN1B1-DT, MAN1C1, MAN2A1, MAN2A2, MAN2B1, MAN2B2, MAN2C1, MANBA, MANBAL, MANEA, MANEA-DT,
MANEAL, MANF, MANSC1, MAOA, MAOB, MAP1A, MAP1B, MAP1LC3B, MAP1S, MAP2, MAP2K1, MAP2K2, MAP2K3, MAP2K4, MAP2K4P1, MAP2K5, MAP2K5-DT, MAP2K7, MAP3K1, MAP3K10, MAP3K11, MAP3K12, MAP3K13, MAP3K14, MAP3K2,
MAP3K2-DT, MAP3K20, MAP3K21, MAP3K3, MAP3K4, MAP3K4-AS1, MAP3K5, MAP3K6, MAP3K7, MAP3K8, MAP3K9, MAP3K9-DT, MAP4, MAP4K1, MAP4K1-AS1, MAP4K2, MAP4K3, MAP4K3-DT, MAP4K4, MAP4K5, MAP6D1, MAP7-AS1, MAP7D1, MAP7D3, MAP9,
MAPDA, MAPK1, MAPK10, MAPK11, MAPK12, MAPK13, MAPK14, MAPK15, MAPK1IP1L, MAPK3, MAPK4, MAPK6, MAPK6-DT, MAPK7, MAPK8, MAPK8IP1, MAPK8IP2, MAPK8IP3, MAPK9, MAPK9-DT, MAPKAP1, MAPKAPK2, MAPKAPK3, MAPKAPK5, MAPKAPK5-AS1,
MAPKBP1, MAPRE1, MAPRE2, MAPRE3, MAPT, MAPT-IT1, MARCHF10, MARCHF10-DT, MARCHF2, MARCHF3, MARCHF4, MARCHF5, MARCHF6, MARCHF6-DT, MARCHF7, MARCHF8, MARCHF9, MARCKS, MARCKSL1, MARF1, MARK1, MARK2, MARK3, MARK4, MARS1,
MARS2, MARVELD1, MARVELD2, MAST1, MAST2, MAST3, MAST4, MASTL, MAT2A, MAT2B, MATCAP1, MATCAP2, MATN1-AS1, MATN2, MATN3, MATR3, MAU2, MAVS, MAX, MAZ, MB21D2, MBD1, MBD2, MBD3, MBD3L1,
MBD4, MBD5, MBD6, MBIP, MBL1P, MBLAC1, MBLAC2, MBNL1, MBNL1-AS1, MBNL2, MBNL3, MBOAT1, MBOAT2, MBOAT7, MBP, MBTD1, MBTPS1, MBTPS2, MC1R, MCAM, MCAT, MCC, MCCC1, MCCC2, MCEE,
MCF2L, MCF2L2, MCF2L2P1, MCFD2, MCIDAS, MCL1, MCM10, MCM2, MCM3, MCM3AP, MCM3AP-AS1, MCM4, MCM5, MCM6, MCM7, MCM8, MCM8-AS1, MCM9, MCMBP, MCOLN1, MCOLN2, MCOLN3, MCPH1, MCPH1-DT, MCRIP1,
MCRIP2, MCRS1, MCTP1, MCTP2, MCTS1, MCTS2, MCU, MCUB, MCUR1, MDC1, MDFIC, MDGA1, MDH1, MDH2, MDK, MDM2, MDM4, MDN1, MDP1, ME1, ME2, MEA1, MEAF6, MEAK7, MECOM,
MECP2, MECR, MED1, MED10, MED11, MED12, MED12L, MED13, MED13L, MED14, MED15, MED16, MED17, MED18, MED19, MED20, MED21, MED22, MED23, MED24, MED25, MED26, MED29, MED30, MED31,
MED4, MED6, MED7, MED8, MED9, MEF2A, MEF2C, MEF2C-AS1, MEF2C-AS2, MEF2D, MEGF10, MEGF11, MEGF6, MEGF8, MEGF9, MEI1, MEIG1, MEIOC, MEIS1, MEIS2, MEIS3, MELK, MELTF, MELTF-AS1, MEMO1,
MEMO1P4, MEN1, MEOX1, MEPCE, MERTK, MESD, MEST, MET, METAP1, METAP2, Metazoa_SRP, METRN, METRNL, METTL1, METTL13, METTL14, METTL14-DT, METTL15, METTL16, METTL17, METTL18, METTL21A, METTL22, METTL23, METTL25,
METTL25B, METTL26, METTL27, METTL2A, METTL2B, METTL3, METTL4, METTL5, METTL6, METTL8, METTL9, MEX3B, MEX3C, MEX3D, MFAP1, MFAP3, MFAP4, MFF, MFF-DT, MFGE8, MFHAS1, MFN1, MFN2, MFNG, MFSD1,
MFSD11, MFSD12, MFSD2A, MFSD8, MGA, MGARP, MGAT1, MGAT2, MGAT3, MGAT4A, MGAT4B, MGAT5, MGC16275, MGLL, MGME1, MGMT, MGRN1, MGST1, MGST2, MGST3, MHENCR, MIA, MIA3, MIAT, MIATNB,
MIB1, MIB2, MICA, MICAL1, MICAL2, MICAL3, MICALL1, MICALL2, MICB, MICOS10, MICOS10-DT, MICOS13, MICU1, MICU2, MICU3, MID1, MID1IP1, MID2, MIDEAS, MIDN, MIEF1, MIEF2, MIEN1, MIER1, MIER2,
MIER3, MIF, MIF4GD, MIF4GD-DT, MIGA1, MIGA2, MIIP, MILIP, MIMS1, MIMS2, MINCR, MINDY1, MINDY2, MINDY2-DT, MINDY3, MINDY4, MINK1, MINPP1, MIOS, MIP, MIPEP, MIPEPP3, MIPOL1, MIR1228, MIR124-1HG,
MIR1258, MIR1284, MIR129-2, MIR1302-3, MIR130AHG, MIR132, MIR135B, MIR142HG, MIR146B, MIR148A, MIR150, MIR153-1, MIR1538, MIR17HG, MIR181A2HG, MIR191, MIR1915, MIR1915HG, MIR193A, MIR193B, MIR193BHG, MIR194-1, MIR194-2HG, MIR196A2, MIR200CHG,
MIR210, MIR210HG, MIR2113HG, MIR212, MIR219A1, MIR22HG, MIR23A, MIR27A, MIR301B, MIR3124, MIR3143, MIR3155A, MIR3166, MIR3178, MIR3180-4, MIR3180-5, MIR3181, MIR3188, MIR3189, MIR3190, MIR3195, MIR3196, MIR3197, MIR3199-2, MIR320A,
MIR3613, MIR3621, MIR3646, MIR3659HG, MIR3665, MIR3666, MIR3678, MIR3684, MIR375, MIR378A, MIR378D2HG, MIR3912, MIR3913-1, MIR3928, MIR3936HG, MIR3939, MIR425, MIR4257, MIR4258, MIR4309, MIR4322, MIR4434, MIR4449, MIR4453HG, MIR4458HG,
MIR4462, MIR4466, MIR4470, MIR4479, MIR4482, MIR4487, MIR4488, MIR4497, MIR449C, MIR4505, MIR4512, MIR4513, MIR4515, MIR4519, MIR4520-2, MIR4521, MIR4522, MIR4525, MIR4530, MIR4536-1, MIR4633, MIR4638, MIR4648, MIR4664, MIR4665,
MIR4669, MIR4674, MIR4710, MIR4716, MIR4726, MIR4727, MIR4733, MIR4733HG, MIR4734, MIR4754, MIR4757, MIR4783, MIR4999, MIR5087, MIR5091, MIR5188, MIR5189, MIR548AL, MIR548AW, MIR5587, MIR5588, MIR5695, MIR5696, MIR5708, MIR574,
MIR575, MIR5787, MIR6068, MIR6071, MIR6080, MIR6089, MIR6090, MIR616, MIR6165, MIR638, MIR647, MIR662, MIR6737, MIR6753, MIR6781, MIR6783, MIR6790, MIR6802, MIR6815, MIR6816, MIR6821, MIR6846, MIR6853, MIR6892, MIR7-3,
MIR7-3HG, MIR7106, MIR7155, MIR760, MIR762HG, MIR7845, MIR8077, MIR9-1HG, MIR9-3HG, MIR924HG, MIR933, MIRLET7I, MIRLET7IHG, MIS12, MIS18A, MIS18BP1, MISFA, MISP3, MITD1, MITF, MIX23, MKI67, MKKS, MKLN1, MKLN1-AS,
MKNK1, MKNK2, MKRN1, MKRN2, MKRN3, MLEC, MLF1, MLF1-DT, MLF2, MLH1, MLLT1, MLLT10, MLLT11, MLLT3, MLLT6, MLST8, MLX, MLXIP, MLXIPL, MLYCD, MMAB, MMACHC, MMADHC, MMD, MME,
MMGT1, MMP11, MMP15, MMP16, MMP17, MMP2, MMP24, MMP24OS, MMP25, MMP28, MMP9, MMRN2, MMS19, MMS22L, MMUT, MN1, MNAT1, MND1, MNMIP1, MNS1, MNT, MNX1, MOAP1, MOB1A, MOB1B,
MOB3A, MOB3C, MOB4, MOCOS, MOCS1, MOCS2, MOCS2-DT, MOCS3, MOGS, MOK, MON1A, MON1B, MON2, MORC2, MORC3, MORC4, MORF4L1, MORF4L2, MORN1, MORN2, MORN3, MORN4, MORN5, MOSMO, MOSPD1,
MOSPD2, MOSPD3, MOV10, MOXD1, MPC1, MPC2, MPDU1, MPDU1-AS1, MPDZ, MPG, MPHOSPH10, MPHOSPH6, MPHOSPH8, MPHOSPH9, MPI, MPLKIP, MPND, MPP1, MPP2, MPP3, MPPE1, MPRIP, MPST, MPV17, MPV17L2,
MPZL1, MPZL2, MPZL3, MRAP2, MRAS, MRC2, MRE11, MREG, MRFAP1L2, MRGBP, MRI1, MRM1, MRM2, MRM3, MRNIP, MRNIP-DT, MROH1, MROH6, MROH8, MRPL1, MRPL10, MRPL11, MRPL12, MRPL13, MRPL14,
MRPL16, MRPL17, MRPL18, MRPL2, MRPL20, MRPL20-AS1, MRPL21, MRPL22, MRPL24, MRPL27, MRPL28, MRPL3, MRPL30, MRPL32, MRPL33, MRPL34, MRPL37, MRPL38, MRPL39, MRPL4, MRPL40, MRPL41, MRPL42, MRPL43, MRPL44,
MRPL45, MRPL47, MRPL48, MRPL49, MRPL50, MRPL51, MRPL53, MRPL54, MRPL55, MRPL58, MRPL9, MRPS10, MRPS12, MRPS14, MRPS15, MRPS16, MRPS17, MRPS18A, MRPS18B, MRPS18C, MRPS2, MRPS21, MRPS22, MRPS23, MRPS24,
MRPS26, MRPS27, MRPS28, MRPS30, MRPS30-DT, MRPS31, MRPS31P5, MRPS33, MRPS34, MRPS35, MRPS5, MRPS6, MRPS7, MRPS9, MRPS9-AS1, MRRF, MRS2, MRTFA, MRTFB, MRTO4, MSANTD2, MSANTD2-AS1, MSANTD3, MSANTD4, MSC,
MSC-AS1, MSH2, MSH3, MSH5, MSH5-SAPCD1, MSH6, MSI1, MSI2, MSL1, MSL2, MSL3, MSLN, MSLNL, MSMO1, MSMP, MSN, MSRA, MSRB1, MSRB2, MSRB3, MST1, MST1R, MSTO1, MSX1, MSX2,
MT-RNR1, MT-TA, MT-TC, MT-TD, MT-TF, MT-TN, MT-TP, MT-TY, MT1F, MT1X, MT2A, MTA1, MTA1-DT, MTA2, MTA3, MTAP, MTARC1, MTARC2, MTBP, MTCH1, MTCH2, MTCL1, MTCL2, MTCL3, MTCO3P12,
MTCP1, MTDH, MTERF1, MTERF2, MTERF3, MTERF4, MTF1, MTF2, MTFMT, MTFR1, MTFR1L, MTFR2, MTG1, MTG2, MTHFD1, MTHFD1L, MTHFD2, MTHFD2L, MTHFR, MTHFS, MTHFSD, MTIF2, MTIF3, MTM1, MTMR1,
MTMR10, MTMR11, MTMR12, MTMR14, MTMR2, MTMR3, MTMR4, MTMR7, MTMR8, MTMR9, MTMR9LP, MTNAP1, MTND5P11, MTOR, MTPAP, MTPN, MTR, MTRES1, MTREX, MTRF1, MTRF1L, MTRFR, MTRR, MTSS2, MTTP,
MTURN, MTUS1, MTUS1-DT, MTUS2, MTX1, MTX2, MTX3, MUC1, MUC12-AS1, MUC3A, MUC4, MUL1, MUS81, MUTYH, MVB12A, MVD, MVK, MVP, MX1, MXD1, MXD3, MXD4, MXI1, MXRA7, MXRA8,
MYADM, MYB, MYBBP1A, MYBL1, MYBL2, MYBPC2, MYC, MYCBP, MYCBP2, MYCBP2-AS1, MYCL, MYCN, MYCNOS, MYD88, MYDGF, MYEOV, MYG1, MYH10, MYH14, MYH7B, MYH9, MYH9-DT, MYL11, MYL12-AS1, MYL12A,
MYL12B, MYL3, MYL5, MYL6, MYL6B, MYL6B-AS1, MYLIP, MYNN, MYO10, MYO15A, MYO15B, MYO18A, MYO19, MYO1B, MYO1B-AS1, MYO1C, MYO1D, MYO1E, MYO1H, MYO3A, MYO5A, MYO5B, MYO5C, MYO6, MYO9A,
MYO9B, MYOCD, MYOD1, MYOF, MYOM2, MYORG, MYPOP, MYRF, MYRIP, MYSM1, MYZAP, MZF1, MZT1, MZT2A, MZT2B, N4BP1, N4BP2, N4BP2L1, N4BP3, NAA10, NAA15, NAA16, NAA20, NAA25, NAA30,
NAA35, NAA38, NAA40, NAA50, NAA60, NAA80, NAAA, NAB1, NAB2, NABP1, NABP2, NACA, NACAD, NACC1, NACC2, NADK, NADK2, NADSYN1, NAE1, NAGA, NAGK, NAGLU, NAGPA, NAGS, NAIF1,
NALF2, NALT1, NAMPT, NAMPT-AS1, NANOS1, NANOS3, NANP, NANS, NAP1L1, NAP1L2, NAP1L3, NAP1L4, NAP1L6P, NAPA, NAPB, NAPEPLD, NAPG, NAPRT, NARF, NARF-AS2, NARS1, NARS2, NASP, NAT1, NAT10,
NAT14, NAT16, NAT9, NAV1, NAV2, NAXD, NAXD-AS1, NAXE, NBDY, NBEA, NBEAL1, NBEAL2, NBN, NBPF1, NBPF11, NBPF12, NBPF14, NBPF15, NBPF19, NBPF25P, NBPF3, NBPF9, NBR1, NBR2, NCAM1,
NCAM1-AS2, NCAPD2, NCAPD3, NCAPG, NCAPG2, NCAPH, NCAPH2, NCBP1, NCBP2, NCBP2AS2, NCBP2L, NCBP3, NCCRP1, NCDN, NCEH1, NCK1, NCK1-DT, NCK2, NCKAP1L, NCKAP5-AS2, NCKAP5L, NCKIPSD, NCLN, NCOA1, NCOA2,
NCOA4, NCOA6, NCOA7, NCOR1, NCOR2, NCR3LG1, NCS1, NCSTN, NDC1, NDC80, NDE1, NDEL1, NDFIP1, NDFIP2, NDFIP2-AS1, NDNF, NDOR1, NDRG1, NDRG2, NDRG4, NDST1, NDST2, NDST3, NDST4, NDUFA1,
NDUFA10, NDUFA11, NDUFA12, NDUFA13, NDUFA2, NDUFA3, NDUFA5, NDUFA6, NDUFA6-DT, NDUFA7, NDUFA8, NDUFA9, NDUFAB1, NDUFAF1, NDUFAF2, NDUFAF3, NDUFAF4, NDUFAF5, NDUFAF6, NDUFAF7, NDUFAF8, NDUFB1, NDUFB11, NDUFB2, NDUFB2-AS1,
NDUFB3, NDUFB4, NDUFB5, NDUFB6, NDUFB7, NDUFB8, NDUFB9, NDUFC1, NDUFC2, NDUFC2-KCTD14, NDUFS1, NDUFS2, NDUFS3, NDUFS5, NDUFS7, NDUFS8, NDUFV1, NDUFV1-DT, NDUFV2, NDUFV2-AS1, NDUFV3, NEAT1, NEBL, NECAB3, NECAP1,
NECAP2, NECTIN1, NECTIN2, NECTIN3, NECTIN4, NEDD1, NEDD4, NEDD4L, NEDD8, NEDD8-MDP1, NEDD9, NEFH, NEFL, NEIL1, NEIL2, NEIL3, NEK1, NEK10, NEK11, NEK2, NEK2-DT, NEK4, NEK5, NEK7, NEK8,
NEK9, NELFA, NELFB, NELFCD, NELFE, NELL2, NEMP1, NEMP2, NEMP2-DT, NENF, NEO1, NEPRO-AS1, NES, NET1, NEU1, NEU3, NEUID, NEURL1, NEURL1B, NEURL2, NEURL3, NEURL4, NEUROD1, NEUROD2, NEUROG1,
NEUROG2, NEUROG2-AS1, NEUROG3, NEXN, NF1, NF2, NFAT5, NFATC1, NFATC2, NFATC2IP, NFATC3, NFATC4, NFE2, NFE2L1, NFE2L1-DT, NFE2L2, NFE2L3, NFIA, NFIB, NFIB-AS1, NFIC, NFIL3, NFKB1, NFKB2, NFKBIA,
NFKBIB, NFKBID, NFKBIE, NFKBIL1, NFKBIZ, NFRKB, NFS1, NFU1, NFX1, NFXL1, NFYA, NFYB, NFYC, NGDN, NGEF, NGFR, NGLY1, NGRN, NHEJ1, NHERF1, NHERF2, NHLRC2, NHLRC3, NHLRC4, NHP2,
NHS, NHSL1, NHSL2, NHSL3, NIBAN1, NIBAN2, NIBAN3, NICN1, NICOL1, NID1, NID2, NIF3L1, NIFK, NIFK-AS1, NIM1K, NIN, NINJ1, NINL, NIP7, NIPA1, NIPA2, NIPAL1, NIPAL2, NIPAL3, NIPAL4,
NIPBL, NIPSNAP1, NIPSNAP2, NIPSNAP3A, NISCH, NIT1, NIT2, NKAIN1, NKAIN3, NKAIN4, NKAP, NKAPD1, NKAPP1, NKD1, NKD2, NKILA, NKIRAS1, NKIRAS2, NKRF, NKTR, NKX2-1, NKX2-2, NKX2-5, NKX3-1, NKX3-2,
NKX6-1, NKX6-2, NLE1, NLGN1, NLGN2, NLK, NLN, NLRP1, NLRP14, NLRX1, NMB, NMD3, NME1, NME1-NME2, NME2, NME3, NME4, NME6, NME7, NME9, NMNAT1, NMNAT3, NMRAL1, NMRK1, NMRK2,
NMT1, NMT2, NMU, NNT, NOA1, NOAZFP, NOC2L, NOC2LP1, NOC3L, NOC4L, NOCT, NOD1, NOG, NOL10, NOL11, NOL12, NOL3, NOL4, NOL4L, NOL6, NOL7, NOL8, NOL9, NOLC1, NOM1,
NOMO1, NOMO2, NOMO3, NONO, NOP10, NOP14, NOP16, NOP2, NOP53, NOP56, NOP58, NOP9, NOPCHAP1, NORAD, NOS1AP, NOS3, NOSIP, NOTCH1, NOTCH2, NOTCH2NLA, NOTCH3, NOVA1, NOVA1-DT, NOVA2, NOXA1,
NOXO1, NPAS1, NPAS3, NPAT, NPBWR2, NPC1, NPC2, NPDC1, NPEPPS, NPEPPSP1, NPHP1, NPHP3, NPHP3-ACAD11, NPHP3-AS1, NPHP4, NPHS1, NPIPB2, NPLOC4, NPM1, NPM3, NPNT, NPPC, NPR1, NPR3, NPRL2,
NPRL3, NPTN, NPTX1, NPTX2, NPTXR, NPW, NQO1, NQO1-DT, NQO2, NQO2-AS1, NR0B2, NR1D1, NR1D2, NR1H2, NR1H3, NR2C1, NR2C2, NR2C2AP, NR2E1, NR2F1, NR2F1-AS1, NR2F6, NR3C1, NR3C2, NR4A1,
NR4A1AS, NR4A2, NR4A3, NR5A2, NR6A1, NRARP, NRAS, NRAV, NRBF2, NRBP1, NRBP2, NRCAM, NRDC, NRDE2, NREP, NRF1, NRG2, NRG3, NRGN, NRIP1, NRL, NRM, NRN1, NRN1L, NRP1,
NRP2, NRSN2, NRSN2-AS1, NRTN, NRXN2, NRXN3, NSA2, NSD1, NSD2, NSD3, NSDHL, NSFL1C, NSG1, NSL1, NSMAF, NSMCE1, NSMCE1-DT, NSMCE2, NSMCE4A, NSMF, NSUN2, NSUN3, NSUN4, NSUN5, NSUN6,
NT5C, NT5C1A, NT5C2, NT5C3A, NT5DC1, NT5DC2, NT5DC3, NT5E, NT5M, NTAN1, NTAQ1, NTF4, NTHL1, NTM, NTMT1, NTN1, NTN3, NTN4, NTNG1, NTNG2, NTPCR, NTRK1, NTSR1, NUAK2, NUB1,
NUBP1, NUBP2, NUCB1, NUCB2, NUCKS1, NUCLEOLIN, NUDC, NUDCD1, NUDCD2, NUDCD3, NUDT1, NUDT10, NUDT11, NUDT12, NUDT13, NUDT14, NUDT15, NUDT16, NUDT16-DT, NUDT16L1, NUDT17, NUDT18, NUDT19, NUDT2, NUDT21,
NUDT22, NUDT3, NUDT4, NUDT5, NUDT6, NUDT7, NUDT8, NUDT9, NUF2, NUFIP1, NUFIP2, NUMA1, NUMBL, NUP107, NUP133, NUP153, NUP155, NUP160, NUP188, NUP210, NUP214, NUP35, NUP37, NUP42, NUP43,
NUP50, NUP50-DT, NUP54, NUP58, NUP62, NUP62CL, NUP85, NUP88, NUP93, NUP93-DT, NUP98, NUPR1, NUS1, NUSAP1, NUTF2, NUTM1, NUTM2A-AS1, NUTM2B-AS1, NVL, NWD1, NXF1, NXN, NXNL2, NXPE3, NXPH2,
NXPH3, NXPH4, NXT1, NXT2, NYAP1, OAF, OARD1, OAT, OAZ1, OAZ2, OAZ3, OBI1, OBI1-AS1, OBSCN, OBSCN-AS1, OBSL1, OCA2, OCEL1, OCIAD1, OCIAD2, OCLN, ODAD1, ODAD2, ODAD3, ODAD4,
ODC1, ODF2, ODF2L, ODR4, OFD1, OGA, OGDH, OGDHL, OGFOD1, OGFOD2, OGFOD3, OGFR, OGFR-AS1, OGFRL1, OGG1, OGT, OIP5, OIP5-AS1, OLA1, OLFM1, OLFM2, OLFML2A, OLFML2B, OLFML3, OLIG1,
OLIG2, OLMALINC, OMA1, ONECUT1, ONECUT2, OPA1, OPA3, OPHN1, OPLAH, OPN3, OPRD1, OPRK1, OPRL1, OPTN, OR1AB1P, OR7E14P, OR7E47P, ORAI1, ORAI2, ORAI3, ORC1, ORC2, ORC3, ORC4, ORC5,
ORC6, ORMDL1, ORMDL2, ORMDL3, OS9, OSBP, OSBP2, OSBPL10, OSBPL11, OSBPL1A, OSBPL3, OSBPL5, OSBPL6, OSBPL7, OSBPL8, OSBPL9, OSCP1, OSER1, OSER1-DT, OSGEP, OSGEPL1, OSGEPL1-AS1, OSGIN1, OSGIN2, OSMR,
OSR2, OST4, OSTC, OSTF1, OSTM1, OTOF, OTOG, OTOP2, OTUB1, OTUB2, OTUD1, OTUD3, OTUD4, OTUD5, OTUD6B, OTUD6B-AS1, OTUD7A, OTUD7B, OTULIN, OTULIN-DT, OTULINL, OTX1, OVCA2, OVOL2, OVOS2P,
OXA1L, OXA1L-DT, OXCT1, OXGR1, OXLD1, OXNAD1, OXR1, OXSM, OXSR1, P2RX1, P2RX2, P2RX4, P2RX5, P2RX6, P2RX7, P2RY11, P2RY2, P3H1, P3H2, P3H2-AS1, P3H3, P3H4, P4HA1, P4HA2, P4HA3
